Transcription factor: CREM (cAMP responsive element modulator)
Species: Homo sapiens
Database: ChEA3 tissue library, ovary
Content: genes co-expressed with the factor in samples of this tissue

Co-expressed genes (300):
RP13-383K5.4, BRD7P2, CFAP144, RAB28P5, MAGOH2P, MAIP1, OR7E105P, SAR1A, PLS3, RP11-643G16.4, VN1R108P, KRT8P4, RP11-552O4.2, RAD17P1, OR5J1P, CTSL3P, RP11-478L17.1, RANP7, CTD-2014N11.1, GS1-124K5.10, UCMA, RP11-1360M22.10, RP11-325M4.2, RP11-84O12.2, RPS3AP24,
RP11-14J7.7, SRP68P2, RP11-530A18.1, RP11-2J18.1, AC092646.2, AP000925.2, RPS24P6, SLX9P1, TERF2IP, KRT16P4, MYMK, TCEAL2, RP11-154P18.2, PTGES3P4, RP1-281H8.3, RP11-146N23.1, CFAP53, ARSFP1, RP3-341D10.1, TREML1, ANXA2P1, RP11-90H3.2, RPL21P43, LAPTM4BP1, UBE2NP1,
RP11-297L17.6, RP11-382N13.3, RP4-635A23.4, PSAT1P1, TRBV5-1, RP11-334A14.2, RAP1AP, TPT1P13, CCDC150P1, RPL23AP21, RP11-451O13.1, RPL31P12, USP17L5, RP11-136I14.3, APOOP3, WWP1P1, IGLV2-34, AC027612.1, RP11-248J23.5, USP17L27, USP17L28, USP17L29, USP17L30, CTA-440B3.1, ASS1P12,
CTC-543D15.1, MOXD1, RP11-424E7.6, OR52U1P, AC115115.4, LRRC37A15P, RP3-343K2.4, C8orf48, RPS4XP10, RP11-411B10.8, PHB1P8, SYF2P2, RP11-346J10.3, ZSWIM5P3, MFAP1P1, SPANXN5, PPM1J, TMED10P2, AP1B1P1, YME1L1P1, OR13E1P, RP11-272L13.4, ZFY, PABPC1P9, RP4-562J12.1,
GS1-531I17.2, RP11-3M1.3, LILRP2, SPINK13, ALG1L8P, RPL7P38, TMSB4XP4, AC090602.2, OR56A4, AP000721.4, RP11-451F14.1, RP11-411B10.4, RP11-363H12.1, RP11-108N13.1, RP11-445P17.5, RAET1K, MTCO2P21, DUSP21, NUDT10, CCT6P4, NT5CP1, ST13P5, ENPP7P6, HDX, RP11-453E17.4,
MSMP, CYCSP24, HTR2A, MARK3P3, KRT8P29, ATXN7L2, DCAF13P1, FKBP4P1, USP17L12, RP11-188I24.1, MTND5P19, NCR2, GLUD1P2, CTC-303L1.1, ST13P15, C5orf46, SRL, AC005682.6, PA2G4P4, RP11-570P14.1, MRPS35P3, KIR2DS5, RP11-340M11.1, SIGLEC7, AC013268.3,
MTCYBP32, PFKFB2, WDR82P2, RP3-455H14.1, OSTN, RP11-262D11.2, CCL3L3, RP11-165H4.2, PSMA2P1, ZFP2, RP11-260N14.1, EIF4E2, CTD-3105H18.18, LEPR, TNFAIP6, RP11-137N23.1, ZNF547, ARL14EPL, RP11-141P6.1, EIF5AP2, AC012501.3, LYPD8, MRPL53P1, MORN2, RP13-39P12.2,
PTMAP2, IFTAP, BANF1P3, ASCC1, RP11-403P17.5, PMS2P9, STX8, AP000351.3, HOXB4, OR14K1, GAPDHP60, CFAP45, BMPR1AP1, RPL35P2, RPL21P17, NUFIP1P1, NKG7, FTH1P11, CCL4L2, DCANP1, AC092155.1, SLC24A3, DNTTIP2, OR2K2, MYL12BP1,
VDAC1P5, ATP5F1AP10, FRG1KP, KRT18P37, SLC25A6P5, RP11-532L16.1, GCNT2P1, PIGCP1, AC004453.8, C19orf67, NPM1P19, NIPA2P1, NFYA, DIPK1A, MTRF1, SEPHS1P7, RP11-130L8.3, RP11-864N7.2, RPL7P37, RP11-9J18.1, SLC6A4, ZBED11, IGLV1-50, IQCB1, RDH11,
CYP17A1, RPS4XP22, HMGB1P26, PTMAP3, FTH1P10, CCDC17, RP11-536C10.10, NUCB2, RPL5P34, VWC2L, RP11-114H7.1, RASGEF1A, KCTD9P4, NDUFB3, C1orf174, RP11-467L19.11, FAM47DP, BSND, CCL7, IL9R, TSNAXIP1, HEMGN, AC006335.11, CTXND1, MIPEPP3,
SIRT1, C11orf58, AC073150.6, SLC66A1LP, VCX3B, INHCAP, PMS2P10, SIRAL1, RP11-425L10.1, GUCA1B, CDKAL1, ZIK1P1, RP4-633I8.3, CLEC6A, EN1, STX2, CCDC89, RP11-618P13.1, RP3-382I10.7, FP325317.1, CAP1P2, NAPSA, RP11-93M12.1, AC010900.2, RP11-423E7.1,
MARK2P8, VNN3P, IPO8P1, MTND3P10, KCNK7, AC007325.3, AC023491.1, PRR13P5, RP11-673E1.3, NRBF2, KRTCAP3, RP11-524C21.1, CCL3, RNF6, ATE1OSP, FMN2, AC010150.1, WASF3, SGTB, RP11-124L9.6, SLC31A2, RARS2, SYF2, RP11-92K2.2, RP11-568G11.4
